GO0009435 nad biosynthetic process
Mus musculus, miEAA, miRWalk GO mature

microRNAs (1):
- mmu-miR-149-5p
